# reduced bone mineral density

Organism: Homo sapiens
Source: Harmonizome dataset GWASdb SNP-Phenotype Associations
Set type: phenotype
Association: gene-phenotype associations by manual GWAS curation
Measurement: genetic association by data aggregation from genome-wide association and other genetic association studies

A reduction of bone mineral density, that is, of the amount of matter per cubic centimeter of bones. (Human Phenotype Ontology, HP_0004349)

Genes (19):
ALDH7A1 FTCDNL1 COL4A2 MECOM RAP1A NRCAM TBC1D8 AKAP6 OSBPL1A SOX6 DOK6 TNR MCM8 PIGZ WDFY4 TBC1D22A EEF1DP3 LIN28B LRP1B

Link: http://jjwanglab.org/gwasdb/gwasdb2/gwasdb2/go_trait/HP:0004349
